Organism: Homo sapiens
Source: ChEA3 tissue library, pancreas
Content: genes co-expressed with the factor in samples of this tissue

Co-expressed genes (300):
SENP8 ETFRF1 NUDT7 GGPS1 CREM SAP18 NSL1 COMMD6 MTHFS MTERF2 SVBP ARL3 CAMTA1 IFTAP PIERCE2 RPL32P29 RPL5P8 UQCC6 ACTR10 C10orf143 PIGBOS1 CISD1 LCMT1 MGST3 RPL36AL
PTS FAM227B NTPCR LYRM1 KBTBD3 COX16 RIIAD1 COMMD3 ELP4 C1orf50 ATP5MG MED4 MRLN WASHC3 MRPS31 TRAPPC4 RNASEK-C17orf49 MPC2 TM2D1 CHURC1-FNTB CFAP68 SPRYD7 RP11-87C12.2 SERP2 TMEM208
SNAPC5 SCGB2A1 BORCS5 IMMP1L TMEM35B ST20 CTD-2574D22.6 RP11-465N4.2 MRPS14 OR7E47P RNLS RP11-691N7.6 MDP1 AC007906.1 CIAO2B CTD-2287O16.1 RPL36A-HNRNPH2 THYN1 NDUFAF1 SLIRP-OT1 PFDN5 SAT2 TMEM126B CRADD MED11
AL928654.7 ACYP1 TMEM186 ISCA2 ZMYND12 RP11-359H3.1 UCHL3 TMEM258 HSBP1 VPS29 BOLA2 MTIF3 LYPLAL1 IFI27L1 NDUFC2-KCTD14 ZCWPW2 PUS3 CTXN2 CCDC28B NDUFC2 LYSMD2 BLOC1S1 RP5-837I24.5 RPL11 RP11-701H24.9
CHCHD1 SDHAF2 RP11-290O12.1 LYSET TMEM126A SMCO4 NR1I3 ANAPC16 SMIM1 CMB9-22P13.1 SRP14 TIMM9 KB-1582A10.1 SARNP DERL2 TMBIM4 MRPL57 C15orf61 MICOS10 DNAJC24 COQ10A POP5 BMS1P15 FAM161B ATF1
GGACT CHRNE RPL21 DYNLRB2 COQ7 IFT43 AQP11 LAMTOR5 RPL12P26 PHYH GTF2A2 PRR13P5 RP11-624L12.1 METTL18 SFTPD SPCS2 PSTK NDUFS5P2 BMS1P9 CENPS NDUFA12 TAF12 DPH5 COA8 PARK7
RABIF CSTF3 RPL12P8 RPL3P13 AC129778.2 TAT RTCA FSD2 TOMM20L RPL12P27 RP11-435I10.4 HDDC3 CNPY2 PFDN2 TMEM223 CZIB NPC2 BCL2L10 H2AJ COX4I1 AL354828.1 KRTAP9-6 FDX1 RPL31P35 DPCD
C1orf53 RP11-165H4.2 RP11-1099M24.7 CFAP300 RP11-231P20.2 C11orf71 RPL21P132 CDADC1 BEND5 TMEM218 TATDN3 RP11-570G20.1 NOTO FIMP1 GABARAP HIKESHI MESP1 ZNF22 RPL21P50 RP11-390M11.1 HSPB2-C11orf52 RPL21P23 ARL14EP MRPL46 MRPS21
SLC5A2 RP11-368N21.1 ETFBKMT SNX22 GAPDHP72 HSPE1P10 KLF2P4 CDIPTOSP GATC NDUFAB1 RP11-266L9.4 RPL17P49 ZCRB1 AC019109.1 RP11-360O19.5 NAP1L6P RPL23AP8 RWDD3 SCGB1D2 EEF1AKMT1 TSGA13 PPCS NDUFB10 TMEM256 C1orf122
RMND1 TXNDC17 MEAF6 RP11-203F10.6 RP11-983G14.3 RPL34P23 ORMDL2 RPS27L CCDC59 VDAC1P4 CTD-2014B16.2 RAMAC MGMT GOLT1A TMEM216 RPAIN RPS13 NSMCE3 MAGOH RPL34P1 SKIC8 UQCC3 COX14 DYRK4 GABARAPL2
RP5-1068B5.1 BNIP3P37 MSRB2 BOLA1 RPL13AP RP11-254G11.1 C1QTNF9B RP4-665N4.4 TRMT112 C16orf95 RPL17P43 RP11-718L23.1 CWC15 BTF3L4 GPR19 RPL13AP3 PTPMT1 USP9YP3 VPS72 RP11-119H12.1 C11orf58 AMN1 VKORC1 AP000797.2 RPL12P32
C1orf52 CTD-2182N23.1 RP11-242C24.2 SERGEF RPL17P41 TIMM22 SLC25A21 UQCC4 RP11-389O22.5 TIMM8B NOC2LP1 DHRS12 RPL21P112 PDCD6IPP2 MRPL48 RP11-5O23.1 PRR4 AP002381.2 DRAM2 NACA4P VAMP4 RP11-468E2.2 PCBD1 RPL32P26 TRAPPC2L

Transcription factor: THAP2 (THAP domain containing 2)
